Organism: Homo sapiens
Source: Enrichr library Tabula Sapiens
Set type: marker genes of a cell type
Resource: https://tabula-sapiens-portal.ds.czbiohub.org/

Genes (100):
- RPS9 (ribosomal protein S9)
- RPL23A (ribosomal protein L23a)
- RPS25 (ribosomal protein S25)
- RPS28 (ribosomal protein S28)
- HSP90AA1 (heat shock protein 90 alpha family class A member 1)
- RPS29 (ribosomal protein S29)
- RPL28 (ribosomal protein L28)
- MT-ND2 (mitochondrially encoded NADH dehydrogenase 2)
- RPL18A (ribosomal protein L18a)
- RPS24 (ribosomal protein S24)
- RPL15 (ribosomal protein L15)
- RPL19 (ribosomal protein L19)
- RPL41 (ribosomal protein L41)
- RPL21 (ribosomal protein L21)
- RPS13 (ribosomal protein S13)
- RPL6 (ribosomal protein L6)
- RPL10A (ribosomal protein L10a)
- RPL3 (ribosomal protein L3)
- RPL18 (ribosomal protein L18)
- RPL26 (ribosomal protein L26)
- MT-ND4 (mitochondrially encoded NADH dehydrogenase 4)
- RPS3 (ribosomal protein S3)
- RPL32 (ribosomal protein L32)
- HSP90AB1 (heat shock protein 90 alpha family class B member 1)
- RPL35 (ribosomal protein L35)
- NEFH (neurofilament heavy chain)
- RPL30 (ribosomal protein L30)
- RPL37 (ribosomal protein L37)
- RPL13A (ribosomal protein L13a)
- RPS6 (ribosomal protein S6)
- RPS18 (ribosomal protein S18)
- RPS20 (ribosomal protein S20)
- PMEPA1 (prostate transmembrane protein, androgen induced 1)
- RPL5 (ribosomal protein L5)
- RPS15A (ribosomal protein S15a)
- RPS19 (ribosomal protein S19)
- PPDPF (pancreatic progenitor cell differentiation and proliferation factor)
- FTH1 (ferritin heavy chain 1)
- RPL8 (ribosomal protein L8)
- CPE (carboxypeptidase E)
- RPL36 (ribosomal protein L36)
- RPS16 (ribosomal protein S16)
- RPL7A (ribosomal protein L7a)
- RPS23 (ribosomal protein S23)
- MT-ATP6 (mitochondrially encoded ATP synthase 6)
- TPT1 (tumor protein, translationally-controlled 1)
- CST3 (cystatin C)
- KLK2 (kallikrein related peptidase 2)
- AZGP1 (alpha-2-glycoprotein 1, zinc-binding)
- MT-CO1 (mitochondrially encoded cytochrome c oxidase I)
- RPS8 (ribosomal protein S8)
- RPL38 (ribosomal protein L38)
- MT-ND4L (mitochondrially encoded NADH 4L dehydrogenase)
- RPL34 (ribosomal protein L34)
- RPLP2 (ribosomal protein lateral stalk subunit P2)
- RPS27 (ribosomal protein S27)
- SEC11C (SEC11 homolog C, signal peptidase complex subunit)
- RPS7 (ribosomal protein S7)
- RPS15 (ribosomal protein S15)
- RPL39 (ribosomal protein L39)
- RPL27A (ribosomal protein L27a)
- MT-CO2 (mitochondrially encoded cytochrome c oxidase II)
- RPS4X (ribosomal protein S4 X-linked)
- RPS27A (ribosomal protein S27a)
- RPL14 (ribosomal protein L14)
- ADIRF (adipogenesis regulatory factor)
- RPS21 (ribosomal protein S21)
- EEF1A1 (eukaryotic translation elongation factor 1 alpha 1)
- RPLP0 (ribosomal protein lateral stalk subunit P0)
- RPS2 (ribosomal protein S2)
- RPS14 (ribosomal protein S14)
- MT-ND1 (mitochondrially encoded NADH dehydrogenase 1)
- RPL35A (ribosomal protein L35a)
- MSMB (microseminoprotein beta)
- MT-ND5 (mitochondrially encoded NADH dehydrogenase 5)
- MT-ND3 (mitochondrially encoded NADH dehydrogenase 3)
- RDH11 (retinol dehydrogenase 11)
- FOLH1 (folate hydrolase 1)
- B2M (beta-2-microglobulin)
- MT-CYB (mitochondrially encoded cytochrome b)
- RACK1 (receptor for activated C kinase 1)
- RPL9 (ribosomal protein L9)
- NPY (neuropeptide Y)
- DHRS7 (dehydrogenase/reductase 7)
- ACP3 (acid phosphatase 3)
- RPS11 (ribosomal protein S11)
- RPLP1 (ribosomal protein lateral stalk subunit P1)
- RPS5 (ribosomal protein S5)
- HSP90B1 (heat shock protein 90 beta family member 1)
- RPL29 (ribosomal protein L29)
- RPL12 (ribosomal protein L12)
- H2AJ (H2A.J histone)
- RPS3A (ribosomal protein S3A)
- PLPP1 (phospholipid phosphatase 1)
- MT-CO3 (mitochondrially encoded cytochrome c oxidase III)
- STEAP2 (STEAP2 metalloreductase)
- RPL37A (ribosomal protein L37a)
- SERF2 (small EDRK-rich factor 2)
- NKX3-1 (NK3 homeobox 1)
- RPL11 (ribosomal protein L11)

Set: Prostate-luminal Cell Of Prostate Epithelium
